longitudinal glioblast
Drosophila melanogaster, Alliance of Genome Resources curated wild-type expression

Glioblast that generates the interface (longitudinal) glia of the embryo, which become neuropil glia in the larva (Beckervordersandforth et al., 2008). It delaminates during embryonic stage 10, in the third wave of delamination (Doe, 1992). In the embryo, one of these cells can be found in each hemisegment from S2-A10 (Birkholz et al., 2013; Urbach et al., 2016). It divides once, symmetrically, to produce two glial cells (Klambt and Goodman, 1991). One of these cells appears to become the lateral posterior longitudinal glial cell and the other proliferates to generate a total of eight embryonic interface glial cells (Peco et al., 2016). It does not generate a secondary lineage (Lacin and Truman, 2016).

Identifier: FBbt:00001405
Synonyms: LGB
Parent terms: is a stage 3 neuroblast; is a glioblast; is a segmentally-repeated neuroblast

Genes expressed here (1):
- klu (klumpfuss): (embryonic stage 11, immunohistochemistry) PMID:9192868
